# glycogen metabolic process (GO:0005977)

Organism: Caenorhabditis elegans
Source: WormEnrichr library GO Biological Process AutoRIF Predicted zscore
Set type: genes predicted for the term from their co-expression with genes already linked to it

Genes (200):
trpp-8, ppk-3, F11A5.9, suco-1, ced-1, pod-2, D2030.2, T23B12.6, zer-1, nhr-88, ivns-1, lin-59, mboa-2, rabx-5, ogdh-1, W09D10.4, gon-2, unc-16, itr-1, H10D12.2, tent-5, drh-2, ptr-8, ipla-1, spl-3,
tag-77, prk-1, xbp-1, tps-2, T28B11.1, tbc-14, acl-12, R11F4.1, vhp-1, fat-6, acy-4, mop-25.1, pck-2, C33E10.4, F32B5.6, dab-1, ipla-7, hgap-2, F31F7.1, ncr-1, ZK470.2, pde-2, egl-10, ztf-17, tat-5,
cyld-1, epg-5, hif-1, alh-4, ret-1, obr-1, CC8.2, bre-3, F45D3.4, cest-26, gei-17, emb-8, pgp-11, F46G10.2, pkg-2, math-27, mak-1, tps-1, pek-1, faah-2, Y71G10AR.4, camt-1, piki-1, pad-1, azin-1,
M01H9.3, pyc-1, gem-1, adm-2, par-1, R09B5.11, nte-1, crim-1, Y57E12AL.1, F42G2.2, T27F6.8, B0546.3, gob-1, hir-1, psd-1, ppm-2, M01F1.4, F25B5.3, eat-6, metr-1, klp-4, ZK1290.5, nhl-2, ZK1055.6, vacl-14,
nhx-4, acs-19, egl-8, pitr-1, ubc-8, nhr-5, ptr-13, fbxl-3, B0303.11, acer-1, ztf-7, slfl-5, dapk-1, scav-2, catp-3, ZK688.5, tbc-9, daf-4, mef-2, F55H12.3, hum-1, T07E3.4, hpo-11, tub-2, C34F6.10,
mnk-1, F41C3.2, skn-1, F45E1.4, C05D12.2, rbc-1, pgm-1, mml-1, brp-1, hipr-1, daf-8, ipla-2, catp-7, klf-1, wdfy-3, R08F11.1, cebp-1, mca-3, clh-3, zyg-11, nkb-1, frm-10, rml-1, unc-116, sms-1,
F25B3.5, Y70G10A.3, ppm-1.A, gpdh-3, farl-11, F17H10.1, gldi-2, lst-6, kcc-2, ikke-1, fat-2, nhr-27, F28C1.3, W07E11.1, aakg-1, F35G2.1, pld-1, Y47G6A.5, egl-4, fbxl-1, F53E4.1, cyp-33C7, C34B4.2, akap-1, F59E12.6,
acl-4, ampd-1, uba-1, pezo-1, unk-1, C50D2.7, dagl-2, marc-6, chc-1, paqr-1, C44H9.5, rskn-2, lpin-1, fshr-1, C15H9.4, kdin-1, sma-9, nhr-105, sma-10, efk-1, gpdh-2, nxf-1, vps-13D, Y53F4B.18, swt-1
